GO term: ribonuclease P complex
Species: Candida tropicalis MYA-3404
Database: Gene Ontology annotations
Description: A ribonucleoprotein complex that catalyzes cleavage of the leader sequence of precursor tRNAs (pre-tRNAs), generating the mature 5' end of tRNAs.
Identifier: GO:0030677
Synonyms: RNase P complex
Parent terms: is a endoribonuclease complex; is a ribonucleoprotein complex
Child terms with annotated genes: multimeric ribonuclease P complex (1)
Aspect: cellular component
Evidence codes: IEA electronic annotation

Genes annotated directly (1):
- POP4 (RNase P/RNase MRP complex subunit): part of, IEA
